# protein K11-linked ubiquitination

Organism: Gallus gallus
Source: Gene Ontology annotations
Aspect: biological process
Evidence codes: IBA biological aspect of ancestor; IEA electronic annotation; ISS sequence or structural similarity

A protein ubiquitination process in which ubiquitin monomers are attached to a protein, and then ubiquitin polymers are formed by linkages between lysine residues at position 11 of the ubiquitin monomers. K11-linked polyubiquitination targets the substrate protein for degradation. The anaphase-promoting complex promotes the degradation of mitotic regulators by assembling K11-linked polyubiquitin chains.

Genes annotated directly (1):
- ANAPC5 (anaphase promoting complex subunit 5): involved in, IBA; IEA; ISS

Genes annotated directly: involved in, IEA (16):
A0A8V0X6A1 ANAPC10 ANAPC16 ANAPC7 ASB11 CDC16 CDC23 CDC27 CUL5 PARK2 RNF26 RNF7 UBE2B UBE2T UBR4 UBR5

Genes annotated directly: involved in, IBA; IEA (5):
ANAPC1 ANAPC2 ANAPC4 CDC26 UBE2E3

Identifier: GO:0070979
Parent terms: is a protein polyubiquitination
